Organism: Drosophila melanogaster
Source: Alliance of Genome Resources disease annotations
Evidence codes: IEA electronic annotation

Associated genes (1):
- mEFTu1 (mitochondrial translation elongation factor Tu 1): implicated via orthology, IEA based on TUFM (Hsa)

Disease: combined oxidative phosphorylation deficiency 4
A combined oxidative phosphorylation deficiency that has material basis in homozygous or compound heterozygous mutation in the TUFM gene on chromosome 16p11.2.
Identifier: DOID:0111494
Synonyms: COMBINED OXIDATIVE PHOSPHORYLATION DEFECT TYPE 4; COXPD4; TUFM-RELATED CONDITION
Parent terms: is a autosomal recessive disease; is a combined oxidative phosphorylation deficiency
